# SAMD4B

Organism: Homo sapiens
Source: miEAA, NPInter mature

microRNAs (39):
- hsa-miR-100-3p
- hsa-miR-1226-3p
- hsa-miR-1279
- hsa-miR-129-2-3p
- hsa-miR-129-5p
- hsa-miR-19b-1-5p
- hsa-miR-212-5p
- hsa-miR-302c-3p
- hsa-miR-3065-3p
- hsa-miR-30d-3p
- hsa-miR-3143
- hsa-miR-3157-5p
- hsa-miR-3163
- hsa-miR-3171
- hsa-miR-3184-3p
- hsa-miR-3194-5p
- hsa-miR-362-5p
- hsa-miR-376a-3p
- hsa-miR-376b-3p
- hsa-miR-376c-3p
- hsa-miR-423-5p
- hsa-miR-4259
- hsa-miR-495-3p
- hsa-miR-501-3p
- hsa-miR-543
- hsa-miR-548c-3p
- hsa-miR-548g-3p
- hsa-miR-548n
- hsa-miR-548t-5p
- hsa-miR-561-3p
- hsa-miR-5688
- hsa-miR-580-3p
- hsa-miR-634
- hsa-miR-664a-3p
- hsa-miR-7-1-3p
- hsa-miR-7-2-3p
- hsa-miR-744-3p
- hsa-miR-802
- hsa-miR-93-3p
